# developmental and epileptic encephalopathy 76

Organism: Saccharomyces cerevisiae S288C
Source: Alliance of Genome Resources disease annotations
Evidence codes: IEA electronic annotation

A developmental and epileptic encephalopathy characterized by early-onset, usually refractory, seizures, severely delayed global development, hypotonia, peripheral spasticity, and abnormalities on brain imaging that has material basis in homozygous or compound heterozygous mutation in the ACTL6B gene on chromosome 7q22.1.

Associated genes (2):
- ARP7 (Arp7p): implicated via orthology, IEA based on ACTL6B (Hsa)
- ARP4 (Arp4p): implicated via orthology, IEA based on ACTL6B (Hsa)

Identifier: DOID:0112212
Synonyms: ACTL6B-RELATED RECESSIVE EPILEPSY; DECAM; DEE76; developmental delay, epileptic encephalopathy, cerebral atrophy, and abnormal myelination; developmental delay, epileptic endephalopathy, cerebral atrophy, and abnormal myelination; early infantile epileptic encephalopathy 76
Parent terms: is a early infantile epileptic encephalopathy; is a autosomal recessive disease; is a developmental and epileptic encephalopathy
